Organism: Homo sapiens
Source: ChEA3 tissue library, heart
Content: genes co-expressed with the factor in samples of this tissue

Co-expressed genes (300):
GLT8D2, BTN3A3, RNASEL, ECM2, RAB3GAP1, PIGK, CTSO, NIPAL2, LPAR1, SNX9, SETD7, KCTD18, ABI3BP, SP100, SEMA3C, PICALM, SCARB2, REXO2, PRR16, IFNAR1, ERLEC1, PCYOX1, CREBL2, RBM43, IRAK4,
WSB2, NMI, TMEM47, FKBP9, TBK1, PTGFR, SOCS5, FBXL3, TLR6, MDFIC, CYTH3, FAM120A, EPS8, CRK, MAP1A, RNF13, HRH1, GBP3, CALHM5, SEC22C, NFIX, BLZF1, EMP1, NPR2, TAOK3,
DOK5, EHD2, DSTNP1, TIMP2, VAMP7, RNF11, PCDHGA12, ZNF25, LIPA, SERINC1, TMEM43, STX7, ACVR1, RAB29, PKD2, DDR2, ANKIB1, AZI2, STAT2, HEG1, MBTPS1, FKTN, CAVIN1, MFSD1, FHIP2A,
CNEP1R1, TRIM38, IL10RB, CHMP3, ZHX1, PID1, RABGEF1, COPZ2, DHX58, COMMD3-BMI1, MBP, GLTP, MEDAG, DYNLT3, ENDOD1, STS, VAMP3, STXBP3, SLC66A3, RABL3, CTSK, SPIRE1, POLH, ARHGAP21, IFIT5,
AC013264.1, TGOLN2, ZHX3, ZMPSTE24, MSRB3, C1GALT1C1, RUNX1, DOCK10, SH3D19, SLC9D1, VGLL3, USP40, PDGFRB, PARP3, USP53, EPB41L2, LAMP2, ERCC5, MVP, GINM1, RWDD2B, EBF3, PALM2AKAP2, RAB22A, MDGA1,
CYLD, DYNC1LI2, TCTA, MAN2B2, GTF2H1, CNST, IBTK, BACE2, HEXB, CYBRD1, C6orf89, SLC25A43, CTIF, FAM8A1, CALHM2, ABHD15, ISLR, ARHGAP20, AKR1C3, EVC, COL12A1, ADAMTS2, EGFR, GBE1, SGCE,
SPAG9, CLIP4, ZNFX1, IFIT3, MXRA7, SAMD8, SLC15A4, PDE5A, GOLGA5, TBC1D12, HGSNAT, GNPDA2, MICU1, FILIP1L, SSC5D, ANGPTL1, DNAJC3, RAB30, SDAD1P1, SNX19, C1S, CLMP, NT5C2, EFR3A, HFE,
BTD, FBLN2, ESYT2, ARL8B, CNRIP1, TAPT1, SH2D4A, CCDC170, GOPC, LHFPL6, NR3C1, CTSA, ITM2B, PARD3B, FEZ1, EOGT, SLC35F5, WDR47, LRP1, VEGFC, TMEM230, LINC02693, CARD6, EBF2, BIVM,
ARB2A, TBC1D20, FAS, EVI2A, ANTXR1, DDX59, TRIM34, THBS2, LMBRD2, TSLIG3A, SHFL, GNS, RP11-686D22.3, PCGF5, MCFD2, FAM171B, BICD2, ALDH9A1, DTD2, LTBR, SPOCK1, CTBS, MINDY3, STAM2, ATRN,
SBDS, ZNF502, MMGT1, GIT2, ACO1, CDH13, DCTN4, MYOF, RECQL, HCFC2, LIMA1, TLR1, MIA3, EXOC1, FKBP15, LACC1, ACCS, AIDA, DCN, RP11-111K18.1, NNMT, TWF1, TEP1, RAB11FIP5, BBS2,
EDEM3, PLBD2, HTRA1, STX2, CCDC110, KIFBP, GOLGA1, TTC7A, EPDR1, UBP1, ITGAV, SNX25, NBN, SUMF1, TMCO4, TSHZ3, UPRT, SBDSP1, RGMB, PCDHGB5, TMEM131, SNX33, TEX2, GCLM, SLC22A15,
GNG12, STK17B, MMP17, KIAA1755, SYNJ2, POLR2M, C22orf46P, MET, CASP4, TBC1D9, SFXN3, RRM2B, HBP1, NEK7, TRPA1, JAK1, BHLHE41, MYO1C, FBLN5, USO1, GOLGA2, URI1, RETSAT, CEP20, CPQ

Transcription factor: PRRX1 (paired related homeobox 1)
